microRNA set: P00020 FAS signaling pathway
Species: Homo sapiens
Database: miEAA, miRWalk Pathways mature

microRNAs (94):
hsa-miR-451a hsa-miR-340-5p hsa-miR-18a-3p hsa-miR-519d-3p hsa-miR-128-3p hsa-miR-33a-5p hsa-miR-296-3p hsa-miR-34a-5p hsa-miR-423-3p hsa-miR-30b-5p hsa-miR-133a-3p hsa-miR-373-3p hsa-let-7a-5p hsa-miR-98-5p hsa-miR-27a-3p hsa-miR-877-5p hsa-miR-302c-3p hsa-miR-192-5p hsa-miR-155-5p hsa-miR-302b-3p hsa-miR-185-5p hsa-miR-302a-3p hsa-miR-27b-3p hsa-miR-93-3p hsa-miR-196a-5p
hsa-miR-21-5p hsa-miR-320a-3p hsa-let-7e-5p hsa-miR-375-3p hsa-miR-93-5p hsa-miR-1301-3p hsa-miR-215-5p hsa-miR-30d-5p hsa-miR-342-3p hsa-miR-423-5p hsa-miR-26a-5p hsa-miR-132-3p hsa-miR-29c-3p hsa-miR-874-3p hsa-miR-143-3p hsa-miR-302d-3p hsa-miR-339-5p hsa-miR-18a-5p hsa-miR-106b-5p hsa-miR-708-5p hsa-miR-149-5p hsa-miR-125a-5p hsa-miR-615-3p hsa-miR-30a-5p hsa-miR-193b-3p
hsa-miR-214-3p hsa-miR-512-3p hsa-miR-16-5p hsa-miR-744-5p hsa-miR-15a-5p hsa-miR-1260b hsa-miR-25-3p hsa-miR-10a-5p hsa-miR-935 hsa-miR-335-5p hsa-let-7b-5p hsa-miR-877-3p hsa-miR-125b-5p hsa-miR-1-3p hsa-miR-92a-3p hsa-miR-146b-5p hsa-miR-141-3p hsa-miR-504-5p hsa-miR-101-3p hsa-miR-19b-1-5p hsa-miR-184 hsa-miR-223-3p hsa-miR-124-3p hsa-miR-1225-3p hsa-miR-484
hsa-miR-149-3p hsa-miR-138-5p hsa-miR-140-3p hsa-miR-199a-3p hsa-miR-26b-5p hsa-miR-1296-5p hsa-miR-122-5p hsa-miR-146a-5p hsa-miR-106a-5p hsa-miR-222-3p hsa-miR-221-3p hsa-miR-15b-5p hsa-miR-421 hsa-miR-7-5p hsa-miR-346 hsa-miR-20a-5p hsa-miR-24-3p hsa-miR-17-5p hsa-miR-9-5p
